Brugada syndrome 1
Rattus norvegicus, Rat Genome Database disease ontology annotations

A Brugada syndrome that has material basis in heterozygous mutation in the SCN5A gene on chromosome 3p22.

Identifier: DOID:0110218
Synonyms: BRGDA1; right bundle branch block, St segment elevation, and sudden death syndrome
Parent terms: is a Brugada syndrome; is a autosomal dominant disease
Evidence codes: ISO sequence orthology; ISS sequence or structural similarity

Genes annotated directly (9):
- Akap9 (A-kinase anchoring protein 9): ISO from ClinVar PMID:23861362
- Dsp (desmoplakin): ISO from ClinVar PMID:25351510
- Fbn1 (fibrillin 1): ISO from ClinVar PMID:19012347
- Kcnh2 (potassium voltage-gated channel subfamily H member 2): ISO from ClinVar PMID:19716085
- Kcnj16 (potassium inwardly-rectifying channel, subfamily J, member 16): ISO from ClinVar PMID:25741868
- Kcnj8 (potassium inwardly-rectifying channel, subfamily J, member 8): ISO from ClinVar PMID:25741868
- Scn10a (sodium voltage-gated channel alpha subunit 10): ISO from ClinVar PMID:24998131
- Scn5a (sodium voltage-gated channel alpha subunit 5): ISO from ClinVar PMID:10508990; ISO from ClinVar PMID:27000522; ISS from MouseDO | susceptibility, ISO from OMIM
- Scnn1a (sodium channel epithelial 1 subunit alpha): ISO from ClinVar PMID:25741868
